Organism: Candida tropicalis MYA-3404
Source: Gene Ontology annotations
Aspect: biological process
Evidence codes: IEA electronic annotation

Genes annotated directly (1):
- HST6 (ATP-binding cassette alpha-factor transporter): acts upstream of or within, IEA

GO term: peptide pheromone export
The directed movement of a peptide pheromone out of a cell by a secretion or export pathway used solely for the export of peptide pheromones.
Identifier: GO:0000770
Parent terms: is a nitrogen compound transport
